# intrinsic apoptotic signaling pathway in response to DNA damage by p53 class mediator (GO:0042771)

Organism: Mus musculus
Source: miEAA, GO Annotations indirect mature

microRNAs (76):
mmu-miR-466m-3p, mmu-miR-340-5p, mmu-miR-5135, mmu-miR-3082-5p, mmu-miR-410-3p, mmu-miR-342-3p, mmu-miR-1191a, mmu-miR-295-3p, mmu-miR-466o-3p, mmu-miR-302d-3p, mmu-miR-590-3p, mmu-miR-155-5p, mmu-miR-5127, mmu-miR-466i-3p, mmu-miR-200a-3p, mmu-miR-136-5p, mmu-miR-139-5p, mmu-miR-5125, mmu-miR-10b-5p, mmu-miR-344e-3p, mmu-miR-146b-5p, mmu-miR-124-3p, mmu-miR-186-5p, mmu-miR-1981-5p, mmu-miR-302b-3p,
mmu-miR-29b-3p, mmu-miR-324-3p, mmu-miR-1948-3p, mmu-miR-665-3p, mmu-miR-17-5p, mmu-miR-290a-5p, mmu-miR-9-5p, mmu-miR-1971, mmu-miR-203-3p, mmu-miR-302a-3p, mmu-miR-7b-5p, mmu-miR-15a-5p, mmu-miR-30e-5p, mmu-miR-344d-3p, mmu-miR-150-5p, mmu-miR-34b-5p, mmu-miR-132-3p, mmu-miR-105, mmu-miR-221-3p, mmu-miR-23a-3p, mmu-miR-291b-3p, mmu-miR-3470b, mmu-miR-3061-3p, mmu-miR-3113-5p, mmu-miR-195a-5p,
mmu-miR-377-3p, mmu-miR-34a-5p, mmu-miR-511-3p, mmu-miR-217-5p, mmu-miR-3110-5p, mmu-miR-3087-3p, mmu-miR-20a-5p, mmu-miR-291a-3p, mmu-miR-26a-5p, mmu-miR-199a-5p, mmu-miR-22-3p, mmu-miR-181a-5p, mmu-miR-92a-3p, mmu-miR-24-3p, mmu-miR-138-5p, mmu-miR-27a-3p, mmu-miR-694, mmu-miR-687, mmu-miR-149-5p, mmu-miR-204-5p, mmu-miR-362-3p, mmu-miR-338-3p, mmu-miR-292a-5p, mmu-miR-329-3p, mmu-miR-294-3p,
mmu-miR-466f-3p
